GO term: beta-N-acetylglucosaminidase activity
Species: Escherichia coli K-12
Database: Gene Ontology annotations
Description: Catalysis of the hydrolysis of terminal non-reducing N-acetyl-D-glucosamine residues in N-acetyl-beta-D-glucosaminides.
Identifier: GO:0016231
Parent terms: is a beta-N-acetylhexosaminidase activity
Aspect: molecular function
Evidence codes: IBA biological aspect of ancestor; IDA direct assay

Genes annotated directly (1):
- nagZ (beta-N-acetylglucosaminidase): enables, IDA PMID:10978324; IBA
